GO term: negative regulation of synapse organization
Species: Caenorhabditis elegans
Database: Gene Ontology annotations
Description: Any process that stops, prevents or reduces the frequency, rate or extent of synapse organization.
Identifier: GO:1905809
Synonyms: down regulation of synapse development; down regulation of synapse organisation; down regulation of synapse organization; down-regulation of synapse development; down-regulation of synapse organisation; down-regulation of synapse organization
Parent terms: is a regulation of synapse organization; is a negative regulation of cellular component organization
Regulates: negatively regulates synapse organization
Child terms with annotated genes: negative regulation of synapse assembly (3); negative regulation of synapse pruning (2)
Aspect: biological process
Evidence codes: IMP mutant phenotype

Genes annotated directly (1):
- egl-20 (Protein Wnt): involved in, IMP (has input ceh-12) PMID:22619391

Further genes annotated to more specific terms (5):
ddi-1 cyy-1 dmd-10 dmd-5 gon-1
